Gene list: PMC8282271-ACEL-20-e13362-s003.docx-0-TFCP2L1 TFCP2L1
Species: Homo sapiens
Database: Enrichr library Rummagene transcription factors
Study: PMC8282271
Set type: gene sets mined from supplementary tables of open-access papers
Resource: https://rummagene.com/

Genes (27):
- TFPI (tissue factor pathway inhibitor)
- TFPI2 (tissue factor pathway inhibitor 2)
- THBS1 (thrombospondin 1)
- THBS2 (thrombospondin 2)
- THRA (thyroid hormone receptor alpha)
- TNK1 (tyrosine kinase non receptor 1)
- TPI1 (triosephosphate isomerase 1)
- TRIM8 (tripartite motif containing 8)
- TRPC4AP (transient receptor potential cation channel subfamily C member 4 associated protein)
- TSHZ1 (teashirt zinc finger homeobox 1)
- TSHZ2 (teashirt zinc finger homeobox 2)
- TSHZ3 (teashirt zinc finger homeobox 3)
- UCHL1 (ubiquitin C-terminal hydrolase L1)
- USP24 (ubiquitin specific peptidase 24)
- VLDLR (very low density lipoprotein receptor)
- VNN1 (vanin 1)
- WNT1 (Wnt family member 1)
- WNT3A (Wnt family member 3A)
- WNT4 (Wnt family member 4)
- YWHAB (tyrosine 3-monooxygenase/tryptophan 5-monooxygenase activation protein beta)
- YWHAE (tyrosine 3-monooxygenase/tryptophan 5-monooxygenase activation protein epsilon)
- YWHAG (tyrosine 3-monooxygenase/tryptophan 5-monooxygenase activation protein gamma)
- YWHAH (tyrosine 3-monooxygenase/tryptophan 5-monooxygenase activation protein eta)
- YWHAQ (tyrosine 3-monooxygenase/tryptophan 5-monooxygenase activation protein theta)
- YWHAZ (tyrosine 3-monooxygenase/tryptophan 5-monooxygenase activation protein zeta)
- ZFP2 (ZFP2 zinc finger protein)
- ZNF189 (zinc finger protein 189)
